Organism: Homo sapiens
Source: GenCC gene-disease validity submissions

Genes (1):
- KRT10 (keratin 10): supportive (autosomal recessive, Orphanet) PMID:21271994 PMID:23957016

Disease: autosomal recessive epidermolytic ichthyosis
Identifier: MONDO:0044742
